dol-P-Man:Man(2)GlcN-acyl-PI alpha-1,2-mannosyltransferase activity
Bos taurus, Gene Ontology annotations

Catalysis of the transfer of an alpha-D-mannosyl residue from dolichol-P-mannose to Man(2)-GlcN-acyl-PI, forming an alpha-(1->2)-D-mannosyl-D-mannose linkage. This transfers the third mannose to the GPI precursor.

Identifier: GO:0120564
Synonyms: glycosylphosphatidylinositol-mannosyltransferase III activity; GPI-MT-III activity
Parent terms: is a alpha-1,2-mannosyltransferase activity; is a GPI mannosyltransferase activity
Aspect: molecular function
Evidence codes: IEA electronic annotation

Genes annotated directly (1):
- PIGB (phosphatidylinositol glycan anchor biosynthesis class B): enables, IEA
